HP_ABNORMAL_CIRCULATING_METABOLITE_CONCENTRATION
Homo sapiens, MSigDB 2026.2.Hs, Human Phenotype Ontology

Abnormal circulating metabolite concentration. An abnormal level of an analyte measured in the blood. []

Exact source: HP:0032180

Members (1491):
AAAS, AASS, ABAT, ABCA1, ABCA2, ABCB11, ABCB4, ABCB7, ABCC2, ABCC8, ABCD1, ABCD3, ABCD4, ABCG2, ABCG5, ABCG8, ABHD5, ACAD8, ACAD9, ACADM, ACADS, ACADSB, ACADVL, ACAT1, ACAT2,
ACSF3, ACSL5, ACTA1, ACTN2, ACTN4, ADA2, ADAMTS13, ADCY3, ADK, ADRA2A, ADSS1, AEBP1, AFF4, AFP, AGL, AGPAT2, AGXT, AHCY, AIFM1, AIP, AIRE, AK2, AKR1D1, AKT2, ALAD,
ALAS2, ALB, ALDH18A1, ALDH4A1, ALDH5A1, ALDH6A1, ALDH7A1, ALDOA, ALDOB, ALG1, ALG11, ALG12, ALG14, ALG2, ALG5, ALG6, ALG8, ALG9, ALK, ALMS1, ALPK3, AMACR, AMN, AMPD1, AMPD3,
AMT, ANGPTL3, ANK1, ANKFY1, ANLN, ANO5, ANXA11, AP1B1, AP1S1, AP1S3, AP5Z1, APC2, APOA1, APOA2, APOA4, APOA5, APOB, APOC2, APOC3, APOE, APOL1, APP, APPL1, APRT, APTX,
AR, ARG1, ARHGAP19, ARHGAP24, ARHGDIA, ARL6, ARMC5, ARPC1B, ARPC5, ASAH1, ASL, ASNS, ASPA, ASS1, ASXL2, ATAD1, ATAD3A, ATIC, ATM, ATP2A2, ATP5F1A, ATP5F1B, ATP5F1D, ATP5F1E, ATP5MK,
ATP5PO, ATP6AP1, ATP6V0A2, ATP6V1A, ATP6V1B1, ATP6V1E1, ATP7A, ATP7B, ATP8B1, ATPAF2, AUH, AVIL, AVPR2, B2M, B3GALNT2, B4GALT1, B4GAT1, BAAT, BAG3, BAG5, BAZ1B, BBIP1, BBS1, BBS10, BBS12,
BBS2, BBS4, BBS5, BBS7, BBS9, BCAP31, BCAT2, BCKDHA, BCKDHB, BCKDK, BCL10, BCO1, BCS1L, BICC1, BICD2, BIN1, BLK, BLVRA, BMP2, BMP6, BMPR1A, BNIP1, BOLA3, BRCA2, BSCL2,
BTD, BUD13, BUD23, C19orf12, C1GALT1C1, C1QB, C1QBP, C2orf69, C3, C4A, CA2, CA5A, CACNA1C, CACNA1S, CAD, CAMKMT, CAPN3, CAPNS1, CARD10, CARS2, CASK, CASP10, CASQ1, CASR, CAV1,
CAV3, CAVIN1, CBLIF, CBS, CC2D2A, CCBE1, CCDC47, CCDC78, CCN6, CCND1, CCR1, CCT5, CD244, CD274, CD2AP, CD320, CD40LG, CD46, CD55, CDAN1, CDKN1C, CDON, CEL, CELA2A, CEP19,
CEP290, CETP, CFAP418, CFB, CFH, CFHR1, CFHR3, CFI, CFL2, CFP, CHASERR, CHCHD10, CHD8, CHEK2, CHKB, CIC, CIDEC, CIITA, CLCN5, CLDN16, CLIP2, CLPB, CLPX, CMPK2, CNBP,
CNOT1, CNTN1, COA7, COG2, COG4, COG6, COG7, COG8, COL12A1, COL25A1, COL4A1, COL4A2, COL4A3, COL6A1, COL6A2, COL6A3, COL7A1, COL9A3, COPA, COQ2, COQ4, COQ7, COQ8B, COQ9, CORIN,
COX10, COX11, COX16, COX18, COX20, COX5A, COX6A2, COX6B1, COX8A, CP, CPA1, CPOX, CPS1, CPT1A, CPT2, CRB2, CREB3L3, CRLF1, CRPPA, CRYAB, CSF2RA, CSF2RB, CTDP1, CTH, CTLA4,
CTNNB1, CTNS, CTRC, CUBN, CYB561, CYC1, CYP11A1, CYP19A1, CYP21A2, CYP27A1, CYP27B1, CYP2R1, CYP3A4, CYP7A1, CYP7B1, D2HGDH, DAAM2, DAG1, DAP3, DBH, DCAF17, DCDC2, DCLRE1C, DCXR, DDC,
DEF6, DES, DGAT1, DGKE, DGUOK, DHCR24, DHCR7, DHFR, DHTKD1, DHX16, DIO1, DIS3L2, DLAT, DLD, DLK1, DLST, DMD, DMGDH, DMP1, DMXL2, DNA2, DNAJB11, DNAJB4, DNAJB6, DNAJC19,
DNAJC21, DNAJC30, DNM1L, DNM2, DNMT3A, DNMT3B, DOK7, DOLK, DOT1L, DPAGT1, DPM1, DPM2, DPM3, DPYS, DSG1, DSG2, DST, DTNA, DTYMK, DUOX2, DUOXA2, DUX4, DUX4L1, DYRK1B, DYSF,
DZIP1L, EARS2, EBP, EEFSEC, EFL1, EHHADH, EIF2AK3, EIF2S3, EIF4H, ELF4, ELFN1, ELN, ELP1, EMD, EMP2, ENO3, ENPP1, EPAS1, EPB41, EPB42, EPG5, EPHX2, ERAP1, ERCC4, ERCC6,
ERCC8, ERGIC1, ETFA, ETFB, ETFDH, ETHE1, EXTL3, FAH, FAM111B, FAM20A, FAN1, FARSA, FARSB, FAS, FASLG, FBLN5, FBN1, FBP1, FBXL4, FBXO22, FDFT1, FDX2, FDXR, FECH, FGF20,
FGF23, FGFR3, FH, FHL1, FILIP1, FKBP14, FKBP6, FKRP, FKTN, FLAD1, FLCN, FLI1, FLNC, FLT1, FLVCR1, FN1, FOCAD, FOXA2, FOXE1, FOXI1, FOXP3, FOXRED1, FRG1, FTCD, FTH1,
FTL, FUT8, G6PC1, G6PD, GAA, GABRA3, GALE, GALK1, GALM, GALNT2, GALNT3, GALT, GAMT, GANAB, GAPVD1, GATA1, GATA6, GATB, GATC, GATM, GBA1, GBA2, GBE1, GCDH, GCH1,
GCK, GCSH, GFER, GFM1, GFM2, GFPT1, GFRA1, GGPS1, GGT1, GH1, GHR, GHSR, GIPC1, GJA1, GK, GLA, GLDC, GLI2, GLI3, GLIS3, GLRX5, GLS, GLUD1, GLUL, GLYCTK,
GMPPA, GMPPB, GNAS, GNE, GNMT, GNPAT, GNPTAB, GNPTG, GOLGA2, GOSR2, GOT2, GPC3, GPC4, GPD1, GPHN, GPI, GPIHBP1, GPR101, GPR161, GPR35, GPX1, GRB10, GREB1L, GRHPR, GRM7,
GRN, GSR, GTF2I, GTF2IRD1, GTF2IRD2, GTPBP2, GUCY2C, GUCY2D, GUK1, GYG1, GYPC, GYS1, GYS2, H19, HACD1, HACE1, HADH, HADHA, HADHB, HAL, HAMP, HAVCR2, HBB, HCFC1, HERC1,
HERC2, HESX1, HEXB, HFE, HHAT, HINT1, HJV, HK1, HLA-B, HLA-DPA1, HLA-DPB1, HLA-DQA1, HLA-DQB1, HLA-DRB1, HLCS, HMBS, HMGA2, HMGCL, HMGCR, HMGCS1, HMGCS2, HMOX1, HNF1A, HNF1B, HNF4A,
HNRNPA1, HNRNPA2B1, HNRNPDL, HOXA13, HPD, HPRT1, HR, HRAS, HS6ST2, HSD17B10, HSD17B4, HSD3B2, HSD3B7, HSPB8, HSPG2, HTRA2, HTT, HYMAI, HYOU1, IARS1, IARS2, IBA57, IDH2, IFIH1, IFNG,
IFNGR1, IFT140, IFT172, IFT27, IFT56, IFT74, IGF1, IGF2, IGFALS, IKZF2, IL10, IL12A, IL12A-AS1, IL12B, IL12RB1, IL1RN, IL23R, IL27RA, IL36RN, IL37, IL6, IL6R, IL6ST, IMPDH2, INF2,
INPP5K, INS, INSR, INVS, IRF4, IRF5, IRF6, IRF8, ISCA1, ISCA2, ISCU, ITGA3, ITGA7, ITGA8, ITGB2, ITGB4, ITK, IVD, IYD, JAG1, JAG2, JAM2, KANK2, KARS1, KBTBD13,
KCNA1, KCNE3, KCNJ1, KCNJ10, KCNJ11, KCNJ18, KCNN4, KCNQ1, KCNQ1OT1, KDM1A, KDM6A, KDM6B, KHK, KIF12, KIF1B, KIF23, KIT, KL, KLF1, KLF11, KLHL41, KLHL9, KLKB1, KLRC4, KMT2D,
KNG1, KRT14, KRT18, KRT5, KY, KYNU, L2HGDH, LACC1, LAMA1, LAMA2, LAMA5, LAMB1, LAMB2, LAMP2, LARGE1, LARS2, LBR, LCAT, LDB3, LDHA, LDLR, LDLRAP1, LEP, LEPR, LHX3,
LHX4, LIG3, LIMK1, LIMS2, LIN28B, LIPA, LIPC, LIPE, LIPT1, LIPT2, LMAN1, LMBRD1, LMF1, LMNA, LMNB2, LMO1, LMOD3, LONP1, LPIN1, LPL, LRP12, LRP5, LRP6, LRPPRC, LTBP4,
LTC4S, LYN, LYRM7, LYST, LZTFL1, MAD2L2, MADD, MAGEL2, MAGI2, MAN2B2, MAP2K1, MARS1, MAT1A, MATR3, MAX, MB, MBTPS1, MC2R, MC4R, MCCC1, MCCC2, MCEE, MCFD2, MCM10, MDH1,
MDH2, MECP2, MED12, MEF2A, MEFV, MEG3, MEGF10, MEN1, MET, METTL27, MFN2, MGME1, MICOS13, MICU1, MIEF2, MIF, MIPEP, MKKS, MKRN3, MKS1, MLIP, MLX, MLYCD, MMAA, MMAB,
MMACHC, MMADHC, MMEL1, MMP1, MMUT, MOCOS, MOCS1, MOCS2, MOCS3, MPC1, MPDU1, MPI, MPO, MPV17, MPZ, MRAP, MRM2, MRPL3, MRPL39, MRPS14, MRPS2, MRPS22, MRPS28, MRPS7, MSL2,
MSL3, MSMO1, MST1, MSTO1, MT-ATP6, MT-ATP8, MT-CO1, MT-CO3, MT-CYB, MT-ND1, MT-ND2, MT-ND3, MT-ND4, MT-ND5, MT-ND6, MT-TE, MT-TF, MT-TH, MT-TI, MT-TK, MT-TL1, MT-TL2, MT-TN, MT-TP, MT-TS1,
MT-TS2, MT-TV, MT-TW, MTHFD1, MTHFR, MTMR14, MTO1, MTOR, MTR, MTRR, MTTP, MTX2, MUC1, MUTYH, MVK, MYC, MYCN, MYF6, MYH14, MYH7, MYL1, MYL2, MYMK, MYO1E, MYO5A,
MYO5B, MYORG, MYOT, MYPN, MYT1L, MYZAP, NAA10, NAA60, NAB2, NADK2, NAGS, NARS2, NAXD, NBAS, NCF1, NCF4, NDUFA1, NDUFA11, NDUFA13, NDUFA2, NDUFA6, NDUFA9, NDUFAF1, NDUFAF2, NDUFAF3,
NDUFAF4, NDUFAF5, NDUFAF6, NDUFAF8, NDUFB10, NDUFB11, NDUFB3, NDUFB9, NDUFC2, NDUFS1, NDUFS2, NDUFS3, NDUFS4, NDUFS6, NDUFS7, NDUFS8, NDUFV1, NDUFV2, NEB, NEFH, NEFL, NEK8, NEUROD1, NEUROG3, NF1,
NFE2L2, NFKB2, NFKBIL1, NFS1, NFU1, NGLY1, NKX2-1, NKX2-5, NLRC4, NLRP1, NLRP12, NLRP3, NNT, NOS1, NOS1AP, NOS3, NOTCH2NLC, NOTCH3, NPAP1, NPAT, NPC1, NPC2, NPHP1, NPHP3, NPHS1,
NPHS2, NPPA, NPR2, NR1H4, NR3C1, NR4A2, NRAP, NRAS, NSD1, NSDHL, NSMCE2, NSUN2, NT5C3A, NT5E, NUBPL, NUP107, NUP133, NUP160, NUP205, NUP37, NUP85, NUP93, OAS2, OAT, OBSCN,
OCRL, ODC1, OPA1, OPLAH, ORAI1, OSGEP, OSTM1, OTC, OTUD5, OTULIN, OTX2, P4HA2, PABPN1, PACSIN3, PAFAH1B1, PAH, PAK1, PANK2, PAPPA2, PAX2, PAX4, PAX8, PC, PCBD1, PCCA,
PCCB, PCK1, PCK2, PCSK1, PCSK9, PCYT1A, PDGFB, PDGFRB, PDHA1, PDHB, PDHX, PDK3, PDP1, PDSS2, PDX1, PET100, PET117, PEX1, PEX10, PEX11B, PEX12, PEX13, PEX14, PEX16, PEX19,
PEX2, PEX26, PEX3, PEX5, PEX6, PEX7, PFKM, PGAM2, PGK1, PGM1, PGM2L1, PHGDH, PHKA1, PHKA2, PHKB, PHKG1, PHKG2, PHOX2B, PHYH, PIEZO1, PIEZO2, PIGA, PIGH, PIGN, PIGT,
PIGY, PIK3CG, PIK3R1, PIK3R5, PITRM1, PKD1, PKD2, PKHD1, PKLR, PLA2G4A, PLA2G6, PLA2G7, PLAAT3, PLAG1, PLAGL1, PLAU, PLCE1, PLCG1, PLD4, PLEC, PLEKHG5, PLG, PLIN1, PLIN4, PLPBP,
PLVAP, PLXNA1, PMM2, PNKP, PNLIP, PNP, PNPLA2, PNPLA6, PNPLA8, PNPO, POGLUT1, POGZ, POLD1, POLE, POLG, POLG2, POLR1A, POLR3A, POLRMT, POMC, POMGNT1, POMGNT2, POMK, POMP, POMT1,
POMT2, POPDC1, POPDC3, POR, POU1F1, POU2AF1, PPARG, PPFIA3, PPM1B, PPM1K, PPOX, PPP1R15B, PPP1R17, PPP2R5D, PRDX1, PREPL, PRF1, PRKAG2, PRKCD, PRKCSH, PRODH, PRODH2, PROKR2, PROP1, PRORP,
PRPS1, PRSS1, PRSS2, PRTN3, PRUNE1, PSAP, PSAT1, PSKH1, PSMB4, PSMB8, PSMB9, PSPH, PSTPIP1, PTBP1, PTCRA, PTEN, PTF1A, PTH1R, PTPN22, PTPN6, PTPRO, PTS, PUS1, PWAR1, PWRN1,
PYGL, PYGM, PYROXD1, QDPR, QRICH1, QRSL1, RAB27A, RACGAP1, RAG1, RAG2, RAI1, RASA1, RBCK1, RBP4, RBSN, RC3H1, REN, REPS1, RET, RFC2, RFC4, RFX5, RFX6, RFXANK, RFXAP,
RHAG, RHCE, RHD, RILPL1, RIMS2, RINT1, RNASEH1, RNF125, RNF13, RNF168, RNF31, RNU4ATAC, RNU6ATAC, RNU7-1, ROBO1, RPIA, RPL11, RPL17, RPS10, RPS20, RRAGC, RRM1, RRM2B, RRP12, RSPO1,
RTL1, RTN2, RXYLT1, RYR1, SAMD9, SAR1B, SARDH, SARS2, SBDS, SC5D, SCAPER, SCARB2, SCLT1, SCN4A, SCO1, SCO2, SCP2, SCYL2, SDCCAG8, SDHA, SDHAF2, SDHB, SDHC, SDHD, SEC61A1,
SEC63, SECISBP2, SEMA4A, SEMA4D, SEMA7A, SERAC1, SERPINA1, SERPINA6, SERPINE1, SERPINF1, SETX, SGCA, SGCB, SGCD, SGCG, SGPL1, SH2B1, SH2D1A, SHPK, SIL1, SIM1, SKIC3, SLC10A1, SLC12A1, SLC12A6,
SLC13A1, SLC16A1, SLC17A3, SLC17A5, SLC19A1, SLC1A1, SLC20A2, SLC22A12, SLC22A4, SLC22A5, SLC25A11, SLC25A13, SLC25A15, SLC25A20, SLC25A26, SLC25A36, SLC25A38, SLC25A4, SLC25A42, SLC26A4, SLC29A3, SLC2A1, SLC2A2, SLC2A3, SLC2A9,
SLC30A10, SLC30A9, SLC31A1, SLC33A1, SLC34A1, SLC34A2, SLC34A3, SLC35A2, SLC35C1, SLC36A2, SLC37A4, SLC39A14, SLC3A1, SLC40A1, SLC41A1, SLC46A1, SLC4A1, SLC4A2, SLC4A4, SLC51A, SLC51B, SLC52A1, SLC5A2, SLC5A5, SLC6A18,
SLC6A19, SLC6A20, SLC6A3, SLC6A6, SLC6A8, SLC6A9, SLC7A7, SLCO1B1, SLCO1B3, SLCO2A1, SMAD4, SMARCAL1, SMCHD1, SMPD1, SNIP1, SNORD115-1, SNORD116-1, SNUPN, SORD, SOST, SOX3, SPEG, SPIB, SPR, SPTA1,
SPTAN1, SPTB, SPTBN1, SPTBN4, SQOR, SQSTM1, STAB1, STAR, STAT2, STAT3, STAT4, STAT5B, STAT6, STEAP3, STIM1, STING1, STK11, STOX1, STX11, STX1A, STXBP2, SUCLA2, SUCLG1, SUGCT, SUOX,
SUPT7L, SVIL, SYK, SYNE1, SYNE2, SYNJ1, TAFAZZIN, TALDO1, TAMM41, TANGO2, TARS2, TAT, TBC1D8B, TBCD, TBCK, TBK1, TBL1X, TBL2, TBX19, TBXAS1, TCAP, TCEAL1, TCF4, TCN2, TDO2,
TDP1, TEFM, TF, TFAM, TFE3, TFG, TFR2, TG, THAP11, THBD, THPO, THRB, TIA1, TICAM1, TIMM22, TIMMDC1, TJP2, TK2, TKFC, TKT, TLR3, TLR4, TMEM126B, TMEM127, TMEM165,
TMEM260, TMEM270, TMEM38B, TMEM43, TMEM63B, TMEM67, TMEM70, TMPRSS15, TMPRSS6, TMTC3, TNFRSF11A, TNFRSF11B, TNFRSF1A, TNFRSF9, TNFSF15, TNNT1, TNNT2, TNPO3, TOP3A, TOR1AIP1, TPM2, TPM3, TPO, TRAF3, TRAPPC11,
TRAPPC2L, TREX1, TRHR, TRIM32, TRIM63, TRIP4, TRMT10A, TRMT10C, TRMU, TRPC6, TRPM3, TRPV4, TRPV6, TSFM, TSHB, TSHR, TTC8, TTN, TTPA, TTR, TUBA4A, TUFM, TWNK, TXNRD2, TYMP,
UBA1, UBAC2, UBE2A, UBE3B, UBR1, UCP2, UGT1A1, UMOD, UNC13A, UNC13D, UNC45A, UNC93B1, UPB1, UQCC3, UQCRB, UQCRC2, UQCRFS1, UQCRH, UROC1, UROD, UROS, USB1, USP53, VAC14, VAPB,
VARS2, VCP, VDR, VHL, VIPAS39, VMA12, VMA21, VMA22, VPS13A, VPS33A, VPS33B, VPS37D, VPS50, VRK1, WARS2, WAS, WDPCP, WDR11, WDR19, WDR35, WDR4, WDR73, WDR83OS, WNT9B, WRN,
WT1, XDH, XIAP, XK, XPR1, XRCC4, YARS1, YME1L1, YY1, ZBTB20, ZFP57, ZMPSTE24, ZNF699, ZNFX1, ZPR1, ZRSR2
